xeroderma pigmentosum group C
Xenopus laevis, Alliance of Genome Resources disease annotations

A xeroderma pigmentosum characterized by increased propensity to develop malignant melanoma that has material basis in mutation in the XPC gene on chromosome 3p25.

Identifier: DOID:0110844
Synonyms: Xeroderma Pigmentosum, Complementation Group C; xeroderma pigmentosum III; XP3; XPC; XPCC; XP group C
Parent terms: is a xeroderma pigmentosum
Evidence codes: IEA electronic annotation

Associated genes (1):
- xpc.L (xeroderma pigmentosum, complementation group C L homeolog): implicated via orthology, IEA based on XPC (Hsa)
